BL1801 (BCL11B)
Homo sapiens, Harmonizome dataset NURSA Protein Complexes

Set type: protein complex
Association: protein-protein complex associations by identification of protein in complex recovered using IP-MS
Measurement: protein complex by immuno-precipitation followed by mass spectrometry

Genes (167):
CLCF1, RPL7A, NOP58, JUP, BCL11B, RPS16, DDX5, TMF1, RFC4, POLR2E, SHROOM3, CBX3, RPLP1, MTA3, MTHFS, AHNAK, PCBP1, RPL19, UXT, HSPA8, LMNA, HSPA1A, RUVBL1, PIH1D1, PRPF4,
RBM10, MORF4L1, ACTB, DSP, DDX17, DIDO1, PARP1, ACTC1, RPL23A, DCD, C4A, RPL18, NUCLEOLIN, TUBB7P, RPL10A, PUF60, URI1, DHX9, FLNA, SNRPD3, B3GLCT, HSP90AA1, EXOSC4, GTF3C3, HSPA1B,
TUBB2A, NUMA1, NDRG1, PCMT1, DOCK7, EPRS1, RBMX, TOP2A, DOCK6, SLC46A3, RUVBL2, MRGBP, HDAC2, ABHD2, VIM, HDAC1, PRDX6, RPL13, EMSY, RPLP2, DYNLL2, UBR5, LAMB4, TUBB3, DSG1,
MATR3, C4B, TRIM21, TOP1, H2BC10, TUBA1C, RPL22, TUBA1B, CFAP46, RPS4X, LRCH1, TOP2B, SAAL1, SRP14, SLC25A13, DDX3Y, WRNIP1, ZNF280D, XRCC6, HSPB1, TUBB4B, GATAD1, NF2, HSP90B1, HNRNPU,
TOP1MT, NOP56, PCBP2, SMARCA5, ZYX, FLNB, EEF1A2, HSPA5, CC2D2A, PPIB, DDX21, RBM15, CLTC, RPS27A, ACTG1, DDB1, RPL14, RIF1, NPM1, ACTG2, HNRNPK, TARDBP, PBRM1, SRRM2, FHL2,
MDC1, PHF12, KDM5A, RPLP0, PTBP1, RBBP4, ERC2, TUBB, HSPA2, HSPA6, WTAP, TRIM28, DIAPH3, GTF3C2, HSD17B4, RPL31, RPL18P4, EEF1A1, EFTUD2, GTF2I, TUBB6, HSPE1, PFDN6, CRYBG1, FHL3,
CCAR2, SLC29A4, HSPA1L, SIN3B, UBQLN1, NAT10, RELA, PRAG1, IQGAP1, RPL7, LOC100130507, WIPF1, ZSWIM9, PCMTD1, TUBA3E, HNRNPM, ERC1
